Gene set: staga complex
Organism: Homo sapiens
Source: Harmonizome dataset COMPARTMENTS Text-mining Protein Localization Evidence Scores
Set type: cellular component
Association: protein-cellular component associations from automated text-mining of biomedical literature
Measurement: association by text-mining
A large multiprotein complex that possesses histone acetyltransferase and is involved in regulation of transcription. The composition is similar to that of the SAGA complex; for example, the human complex contains the transcription-transformation cofactor TRRAP, hGCN5L acetylase, novel human ADA-like and SPT-like cofactors, and a subset of TAFs. (Gene Ontology, GO_0030914)

Genes (61):
- ATXN7 (ataxin 7)
- TAF8 (TATA-box binding protein associated factor 8)
- TAF10 (TATA-box binding protein associated factor 10)
- KAT2B (lysine acetyltransferase 2B)
- TADA2B (transcriptional adaptor 2B)
- SF3B3 (splicing factor 3b subunit 3)
- TRRAP (transformation/transcription domain associated protein)
- TAF9B (TATA-box binding protein associated factor 9b)
- TBP (TATA-box binding protein)
- YEATS2 (YEATS domain containing 2)
- POLE4 (DNA polymerase epsilon 4, accessory subunit)
- SUPT7L (SPT7 like, STAGA complex subunit gamma)
- SGF29 (SAGA complex associated factor 29)
- MBIP (MAP3K12 binding inhibitory protein 1)
- TADA2A (transcriptional adaptor 2A)
- SUPT20H (SPT20 homolog, SAGA complex component)
- CRX (cone-rod homeobox)
- ATXN7L3 (ataxin 7 like 3)
- POLE3 (DNA polymerase epsilon 3, accessory subunit)
- TAF12 (TATA-box binding protein associated factor 12)
- NR2E3 (nuclear receptor subfamily 2 group E member 3)
- PYGO2 (pygopus family PHD finger 2)
- TAF3 (TATA-box binding protein associated factor 3)
- NRL (neural retina leucine zipper)
- USP22 (ubiquitin specific peptidase 22)
- DDB1 (damage specific DNA binding protein 1)
- BTAF1 (B-TFIID TATA-box binding protein associated factor 1)
- RBBP5 (RB binding protein 5, histone lysine methyltransferase complex subunit)
- TAF1L (TATA-box binding protein associated factor 1 like)
- ENY2 (ENY2 transcription and export complex 2 subunit)
- NBPF1 (NBPF member 1)
- MAP3K7 (mitogen-activated protein kinase kinase kinase 7)
- ASH2L (ASH2 like, histone lysine methyltransferase complex subunit)
- SMARCE1 (SWI/SNF related BAF chromatin remodeling complex subunit E1)
- CAND1 (cullin associated and neddylation dissociated 1)
- TAF1 (TATA-box binding protein associated factor 1)
- KMT2B (lysine methyltransferase 2B)
- DDB2 (damage specific DNA binding protein 2)
- PBX1 (PBX homeobox 1)
- CUL4A (cullin 4A)
- WDR5 (WD repeat domain 5)
- CUL2 (cullin 2)
- ELOB (elongin B)
- HNMT (histamine N-methyltransferase)
- TERT (telomerase reverse transcriptase)
- RFX1 (regulatory factor X1)
- CIB1 (calcium and integrin binding 1)
- AGPS (alkylglycerone phosphate synthase)
- TCF3 (transcription factor 3)
- PAX5 (paired box 5)
- SUMO3 (small ubiquitin like modifier 3)
- SUMO2 (small ubiquitin like modifier 2)
- GTF2B (general transcription factor IIB)
- H3-7 (H3.7 histone (putative))
- H3-3B (H3.3 histone B)
- H3-3A (H3.3 histone A)
- CUL1 (cullin 1)
- PRC1 (protein regulator of cytokinesis 1)
- CIITA (class II major histocompatibility complex transactivator)
- CASP7 (caspase 7)
- HDAC3 (histone deacetylase 3)
